EEF2K (eukaryotic elongation factor 2 kinase)
Homo sapiens, KEA3, prePPI library

Content: binding partners predicted by PrePPI

Interacting proteins (123):
- WDTC1 (WD and tetratricopeptide repeats 1)
- RPS6KA1 (ribosomal protein S6 kinase A1)
- OSGEP (O-sialoglycoprotein endopeptidase)
- PANK4 (pantothenate kinase 4 (inactive))
- AMPH (amphiphysin)
- STUB1 (STIP1 homology and U-box containing protein 1)
- RANGAP1 (Ran GTPase activating protein 1)
- MAPKAPK2 (MAPK activated protein kinase 2)
- MKNK1 (MAPK interacting serine/threonine kinase 1)
- AKT1 (AKT serine/threonine kinase 1)
- BIN1 (bridging integrator 1)
- PTK2B (protein tyrosine kinase 2 beta)
- XPO1 (exportin 1)
- EIF2AK1 (eukaryotic translation initiation factor 2 alpha kinase 1)
- FGR (FGR proto-oncogene, Src family tyrosine kinase)
- MKNK2 (MAPK interacting serine/threonine kinase 2)
- CDK16 (cyclin dependent kinase 16)
- EEF1D (eukaryotic translation elongation factor 1 delta)
- UHMK1 (U2AF homology motif kinase 1)
- PRKAA2 (protein kinase AMP-activated catalytic subunit alpha 2)
- FES (FES proto-oncogene, tyrosine kinase)
- UBE3C (ubiquitin protein ligase E3C)
- MAPK11 (mitogen-activated protein kinase 11)
- RBM25 (RNA binding motif protein 25)
- TRNAU1AP (tRNA selenocysteine 1 associated protein 1)
- SNX6 (sorting nexin 6)
- MAPK9 (mitogen-activated protein kinase 9)
- EIF4A3 (eukaryotic translation initiation factor 4A3)
- TRPM7 (transient receptor potential cation channel subfamily M member 7)
- NCK1 (NCK adaptor protein 1)
- ACADVL (acyl-CoA dehydrogenase very long chain)
- MAPK13 (mitogen-activated protein kinase 13)
- RPL28 (ribosomal protein L28)
- BRD3 (bromodomain containing 3)
- TNRC6A (trinucleotide repeat containing adaptor 6A)
- FYN (FYN proto-oncogene, Src family tyrosine kinase)
- MAPK12 (mitogen-activated protein kinase 12)
- EEF1A1P5 (eukaryotic translation elongation factor 1 alpha 1 pseudogene 5)
- MAPK1 (mitogen-activated protein kinase 1)
- FKBP6 (FKBP prolyl isomerase family member 6 (inactive))
- LYN (LYN proto-oncogene, Src family tyrosine kinase)
- FBXW11 (F-box and WD repeat domain containing 11)
- MATK (megakaryocyte-associated tyrosine kinase)
- YWHAG (tyrosine 3-monooxygenase/tryptophan 5-monooxygenase activation protein gamma)
- MAPK14 (mitogen-activated protein kinase 14)
- ABL2 (ABL proto-oncogene 2, non-receptor tyrosine kinase)
- DENR (density regulated re-initiation and release factor)
- DPP9 (dipeptidyl peptidase 9)
- TTC29 (tetratricopeptide repeat domain 29)
- VAV2 (vav guanine nucleotide exchange factor 2)
- KALRN (kalirin RhoGEF kinase)
- RPL23A (ribosomal protein L23a)
- PPP1R2 (protein phosphatase 1 regulatory inhibitor subunit 2)
- ALB (albumin)
- ACTR2 (actin related protein 2)
- BTRC (beta-transducin repeat containing E3 ubiquitin protein ligase)
- YWHAE (tyrosine 3-monooxygenase/tryptophan 5-monooxygenase activation protein epsilon)
- CDK1 (cyclin dependent kinase 1)
- RPS6KB2 (ribosomal protein S6 kinase B2)
- SRP14 (signal recognition particle 14)
- METAP2 (methionyl aminopeptidase 2)
- RPL26L1 (ribosomal protein L26 like 1)
- POGK (pogo transposable element derived with KRAB domain)
- TP53RK (TP53 regulating kinase)
- WDFY3 (WD repeat and FYVE domain containing 3)
- TNS1 (tensin 1)
- DUS3L (dihydrouridine synthase 3 like)
- ABL1 (ABL proto-oncogene 1, non-receptor tyrosine kinase)
- EGFR (epidermal growth factor receptor)
- EEFSEC (eukaryotic elongation factor, selenocysteine-tRNA specific)
- ZAP70 (zeta chain of T cell receptor associated protein kinase 70)
- SKP1 (S-phase kinase associated protein 1)
- YES1 (YES proto-oncogene 1, Src family tyrosine kinase)
- BLK (BLK proto-oncogene, Src family tyrosine kinase)
- RPS28 (ribosomal protein S28)
- NKX2-1 (NK2 homeobox 1)
- FRK (fyn related Src family tyrosine kinase)
- CCNB1 (cyclin B1)
- SRP9 (signal recognition particle 9)
- MAPKAPK5 (MAPK activated protein kinase 5)
- RPS21 (ribosomal protein S21)
- PA2G4 (proliferation-associated 2G4)
- ELAVL1 (ELAV like RNA binding protein 1)
- SHC1 (SHC adaptor protein 1)
- SFN (stratifin)
- PRKAA1 (protein kinase AMP-activated catalytic subunit alpha 1)
- MAST2 (microtubule associated serine/threonine kinase 2)
- EEF2 (eukaryotic translation elongation factor 2)
- MAPKAPK3 (MAPK activated protein kinase 3)
- CALR (calreticulin)
- PKN1 (protein kinase N1)
- YWHAB (tyrosine 3-monooxygenase/tryptophan 5-monooxygenase activation protein beta)
- TAOK2 (TAO kinase 2)
- FER (FER tyrosine kinase)
- TIGD1 (tigger transposable element derived 1)
- IKBKB (inhibitor of nuclear factor kappa B kinase subunit beta)
- PRKACA (protein kinase cAMP-activated catalytic subunit alpha)
- CSK (C-terminal Src kinase)
- SYK (spleen associated tyrosine kinase)
- RPL14 (ribosomal protein L14)
- BTK (Bruton tyrosine kinase)
- AARS1 (alanyl-tRNA synthetase 1)
- OGT (O-linked N-acetylglucosamine (GlcNAc) transferase)
- THG1L (tRNA-histidine guanylyltransferase 1 like)
- RPL26 (ribosomal protein L26)
- RPS2 (ribosomal protein S2)
- MAPK8 (mitogen-activated protein kinase 8)
- EEF1G (eukaryotic translation elongation factor 1 gamma)
- ABI1 (abl interactor 1)
- ACACA (acetyl-CoA carboxylase alpha)
- CALU (calumenin)
- PRKCA (protein kinase C alpha)
- PRKAR1B (protein kinase cAMP-dependent type I regulatory subunit beta)
- JAK2 (Janus kinase 2)
- PKN3 (protein kinase N3)
- HMGB3 (high mobility group box 3)
- RAE1 (ribonucleic acid export 1)
- RPL27 (ribosomal protein L27)
- MRPL47 (mitochondrial ribosomal protein L47)
- PCF11 (PCF11 cleavage and polyadenylation factor subunit)
- RPL6 (ribosomal protein L6)
- NCK2 (NCK adaptor protein 2)
- RPS6KB1 (ribosomal protein S6 kinase B1)
